SOAT2 messenger RNA (SOAT2 mRNA)
Therapeutic Target Database, literature-reported target

Gene: SOAT2
Synonyms: Sterol O-acyltransferase 2 (mRNA); Cholesterol acyltransferase 2 (mRNA); Acyl-coenzyme A:cholesterol acyltransferase 2 (mRNA); ACAT2 (mRNA); ACAT-2 (mRNA); ACACT2 (mRNA)
Class: mRNA target
EC number: EC 2.3.1.26
Function: Plays a role in lipoprotein assembly and dietary cholesterol absorption. In addition to its acyltransferase activity, it may act as a ligase. May provide cholesteryl esters for lipoprotein secretion from hepatocytes and intestinal mucosa.

Drugs by highest clinical status
Investigative: ISIS 140158; ISIS 140153; ISIS 140157; ISIS 140148; ISIS 140161; PYRIPYROPENE A (inhibitor); Oleic acid anilide (inhibitor)
